Organism: Mus musculus
Source: PANTHER Pathway, Enrichment Map gene sets
Note: members projected from human orthologs

Genes (1):
Sugct

Pathway: Carnitine metabolism
Identifier: P02733
